Disease: Increased sensitivity to ionizing radiation
Species: Homo sapiens
Database: DisGeNET, all sources
UMLS: C4021850
Class: Finding

Score 0.1 to 0.3 (7):
MRE11 NF2 PDGFB SMARCB1 SUFU NSMCE3 RNF168
